Organism: Homo sapiens
Source: ChEA3 tissue library, other lower GI
Content: genes co-expressed with the factor in samples of this tissue

Co-expressed genes (300):
C18orf54, ELOVL4, ZNF354C, QKI, RP11-210N13.1, ZBTB33, TMEM263, RP11-686D22.3, ZNF260, FRS2, ZFP1, DSCC1, BMI1, FKTN, PURG, RP11-611L7.2, DCBLD2, NFYB, CCNJ, LIN9, NEDD1, EPM2AIP1, MTX3, FAM13B, GTF2A1,
BIVM, MSANTD3-TMEFF1, IFT80, ERGIC2, ZNF300, PRKD3, POT1, GNPDA2, ZNF449, SYNCRIP, MANEA, SPATA31H1, SGPP1, HAUS6, TIGD7, SOCS4, ABCE1, IMPACT, EFCAB7, DPY19L1, RIMOC1, ZNF732, RBBP9, SLC22A15, BORA,
SLC39A10, BCLAF1, TRUB1, TMEFF1, FBXO11, HLTF, RP3-468K18.6, AC073415.2, PURB, SMARCAD1, TWSG1, UBE2FP3, CTD-2561J22.2, ST6GAL2, ARL15, FOXD4L5, NXT2, OSBPL8, PHF6, SMARCA5, SEC63, DCAF17, NUDT21, RB1, ZNF146,
MYEF2, NHS, BBS10, ZNF770, PABPC4L, VN1R81P, GXYLT1, ZNF569, RP13-210D15.8, ZBTB6, ZNF25, ZFP69, CGGBP1, ZNF117, GPR180, SOHLH2, SLC25A36, PATE2, ZNF92, ZNF726, CATSPERE, AC008914.1, UBLCP1, ATG4C, GOPC,
NAP1L3, DCUN1D4, TMED10, HSPA13, CTD-2623N2.3, SLC36A4, LZTFL1, HECTD2, VN1R108P, EIF2AK2, MBLAC2, IPO7, SMAD5, ZNF781, PLK4, WDR36, RRM2B, CCDC14, MYBL1, RP11-526D8.11, TNPO1, CBFB, ZDHHC17, G2E3, INTS2,
RP11-724O16.1, TMEM106B, RANP4, SRSF10, PPP2R5E, PRPF40A, AC069282.6, B3GALNT1, NEMP1, CDC27, E2F7, TRPC1, SUV39H2, ZXDB, RP11-598P20.3, RAB11FIP2, RNF146, RP11-478C6.6, ASF1A, BPNT2, STYX, SET, DESI2, RBMS1, SLC22A16,
TSLIG3B, CEP85L, TMED8, SSR1, MEX3B, ZNF670, SYCP2, MTPN, ETAA1, MICU3, KPNA3, UBE2Q2, RP11-382D8.3, RWDD4, B3GLCT, TMEM123, ERVFRD-3, ZBTB26, TAF1A, RP11-678L1.1, PSIP1, CENPI, VPS26A, LMAN1, TRAPPC13,
CRYZP1, PGBD1, SFPQ, SMIM13, JMY, CUL4B, GABPA, ATF2, GLYAT, RP11-255H23.5, ZNF107, GOLT1B, CIP2A, ZNF184, GLRB, GPRASP3, TSEN15, EIF3EP1, RBBP4, OSTCP1, FEM1C, TRIM60P18, LANCL1, MAP4K5, FAM76B,
TAF5, CNTNAP3P1, NUCKS1, SLC25A40, DDX6, ZNF510, FIGNL1, TMEM170B, PDIK1L, MAK16, GPR135, WDR35, CHIC1, DIMT1, RUMY4, PDC, MIB1, CNOT6, RP11-390G14.1, C4orf46, ZNF878, GPR85, RP11-777F6.3, USP44, ELMOD2,
PCNP, RP11-562I5.1, VN1R1, CALM2P2, TCERG1, TIA1, ERI1, XPO1, MARCKS, WDR5B, WDHD1, FBXO5, TAF9B, ABCA11P, RBAK, BNIP3P17, RFXAP, ZRANB2, PTAR1, DPY19L3, CNOT7, TMX3, ACSBG2, KATNAL1, PARP11,
ADAMTS3, RFX3, RP11-562I5.2, YAP1, HDAC2, TRMT1L, CAMSAP2, EXOC5, GMPS, FMR1, DCAF16, AACSP1, USP1, RP11-258C19.4, NAP1L1, RBM26, DIPK2A, ZBED8, TRAPPC6B, TOP2B, ZFP28, OXR1, NECAB1, SPCS3, VN1R83P,
TIPRL, RP11-603J24.9, AP1S2, PPAT, RP3-382I10.7, SMIM17, CHML, ZFP2, FAM8A1, RAD23B, G3BP1, TAS2R20, SPIN4, RP11-30L15.4, SMARCA1, SAMTOR, ITGAV, ANP32E, MMP16, RP11-1365D11.1, ZNF624, TMX1, PCDH19, MBTPS2, STT3B

Transcription factor: ZFP69B (ZFP69 zinc finger protein B)
